Organism: Aspergillus nidulans FGSC A4
Source: Gene Ontology annotations
Aspect: biological process
Evidence codes: IBA biological aspect of ancestor; IEA electronic annotation

Genes annotated directly (1):
- cap2 (F-actin-capping protein subunit beta): involved in, IBA; IEA

Genes annotated directly: involved in, IBA (12):
- ANIA_00112 (Arf family guanine nucleotide exchange factor geaA)
- ANIA_00979 (uncharacterized protein)
- ANIA_04168 (SYLF and SH3 domain-containing protein)
- ANIA_04171 (PH domain protein)
- ANIA_04274 (putative ARF GTPase activator (Csx2))
- ANIA_04496 (putative polarized growth protein (Boi2))
- ANIA_05671 (SLM1 family PH domain-containing protein)
- ANIA_07576 (GTPase-activating protein LRG1)
- ANIA_07707 (alpha-actinin, sarcomeric (f-actin cross linking protein))
- ANIA_10288 (uncharacterized protein)
- ANIA_10743 (BAR domain-containing protein)
- cap1

Genes annotated directly: involved in, IEA (7):
ANIA_00306, ANIA_04561, ANIA_05648, ANIA_05778, ANIA_08831, rho3, sepA

Further genes annotated to more specific terms (52):
- kin1 (protein kin1)
- ANIA_00163 (rho GDP-dissociation inhibitor)
- ANIA_01935 (calponin homology domain protein)
- ANIA_05529 (serine/threonine protein kinase CBK1)
- rhoC
- ANIA_09463 (putative Ras GTPase activating protein)
- ANIA_04919 (actin-related protein 2/3 complex subunit 5 family protein)
- ANIA_03732 (DUF2013 domain-containing protein)
- ANIA_08877 (ELMO/CED-12 family protein)
- ANIA_00673 (actin-related protein 2)
- ANIA_06341 (coronin)
- ANIA_11104 (WASP family protein)
- ANIA_10980 (uncharacterized protein)
- ANIA_08698 (actin-related protein 2/3 complex subunit 4 family protein)
- ANIA_07289 (twinfilin)
- ANIA_04963 (formin-binding protein HOF1)
- acnA
- ANIA_06685 (putative cellular morphogenesis protein (Rax2))
- ANIA_01462 (cytoskeletal protein-binding protein SLA1)
- chsA (chitin synthase class I)
- ANIA_02756 (protein slaB)
- ANIA_00140 (actin-related protein 3)
- ANIA_10942 (WD40 repeat domain-containing protein)
- ANIA_01099 (protein phosphatase regulator BUD14)
- pfy1 (profilin)
- ANIA_01306 (gelsolin family protein)
- ANIA_00837 (putative gelsolin repeat protein)
- ANIA_01768 (uncharacterized protein)
- pbsA
- sepH
- ANIA_08862 (myosin 2)
- myoA
- ANIA_02222 (GTPase-activating protein GCS1)
- ANIA_00267 (putative calmodulin)
- end3 (cytoskeletal adaptor protein SagA)
- cdc42 (Rho family GTPase cdc42)
- ANIA_08065 (actin-related protein 2/3 complex subunit 3)
- ANIA_01335 (WD40 repeat domain-containing protein)
- ANIA_02317 (cofilin)
- sac6 (fimbrin)
- ANIA_00113 (protein bud3)
- ANIA_04706 (type II myosin)
- ANIA_03171 (putative Rho-like small GTPase)
- ANIA_06732 (putative cytokinesis EF-hand protein Cdc4)
- rhoA
- ANIA_04615 (protein surG)
- ANIA_10515 (putative serine/threonine protein kinase)
- capA (adenylate cyclase-binding protein)
- ANIA_03696 (epsin)
- rho2 (putative Rho GTPase Rho 2)
- racA (Rho family GTPase racA)
- ANIA_05686 (tropomyosin tpmA)

GO term: actin cytoskeleton organization
A process that is carried out at the cellular level which results in the assembly, arrangement of constituent parts, or disassembly of cytoskeletal structures comprising actin filaments and their associated proteins.
Identifier: GO:0030036
Synonyms: actin cytoskeleton organisation
Parent terms: is a cytoskeleton organization; is a actin filament-based process
Child terms with annotated genes: actin filament organization (42); cortical actin cytoskeleton organization (27); establishment or maintenance of actin cytoskeleton polarity (6); actomyosin structure organization (16)
